LY-367,265
Homo sapiens, DSigDB

Evidence: ChEMBL activity

Targets (11):
- ALDH1A1 (aldehyde dehydrogenase 1 family member A1): Potency 25118.9 nM
- CBX1 (chromobox 1): Potency 39810.7 nM
- CYP1A2 (cytochrome P450 family 1 subfamily A member 2): AC50 3981.07 nM
- CYP2C19 (cytochrome P450 family 2 subfamily C member 19): Potency 6309.6 nM; AC50 6309.57 nM
- CYP2D6 (cytochrome P450 family 2 subfamily D member 6 (gene/pseudogene)): AC50 199.53 nM; Potency 199.5 nM
- CYP3A4 (cytochrome P450 family 3 subfamily A member 4): AC50 5011.87 nM; Potency 5011.9 nM
- EHMT2 (euchromatic histone lysine methyltransferase 2): Potency 44668.4 nM; Potency 29934.9 nM
- GMNN (geminin DNA replication inhibitor): Potency 14125.4 nM
- KDM4E (lysine demethylase 4E): Potency 15848.9 nM
- MAPT (microtubule associated protein tau): Potency 8912.5 nM
- NFE2L2 (NFE2 like bZIP transcription factor 2): Potency 23109.3 nM
